Organism: Homo sapiens
Source: GeneSigDB
Tissue: Leukemia
Study organism: Human
Platform: affy_HG-U95Av2
Source paper: PMID 16243790, Table21

Genes (61):
ABL1 ALDH1A1 AOX1 BLK CCNA1 CCND2 CD2AP CD52 CRYM DAD1 DIAPH2 DPYSL3 E2F2 E2F5 FAM30A FAT1 FGF9 FUT4 FYN GAB1 HLA-A HLA-C HLA-DOA HLA-DPA1 HLA-DPB1
HOXA10 HOXA5 HOXA9 IFITM1 IRAG2 ITGA6 KANK1 LAMA5 LGALS1 MEIS1 MERTK MTCL1 MTCL2 NCBP2 NID2 NPTX2 OPTN PALLD PBX1 PKM PPM1H PRKCZ PROM1 PRSS12 PSAP
RHOBTB3 SCCPDH SLAMF1 SOCS2 TBC1D8 TMSB15A TNK2 TRIB2 VLDLR YES1 ZEB1

Signature: Leukemia_Chiaretti05_63genes
Table 2. Differentially expressed genes in pre–B-ALL samples with ALL1/AF4  E2A/PBX1 and BCR/ABL molecular rearrangements NOTE: Genes are rank ordered according to their adjusted P. Abbreviations: B-ALL  B-lineage ALL; TNF  tumor necrosis factor.
